negative regulation of blood coagulation
Mus musculus, Gene Ontology annotations

Any process that stops, prevents, or reduces the frequency, rate or extent of blood coagulation.

Identifier: GO:0030195
Synonyms: down regulation of blood coagulation; down-regulation of blood coagulation; downregulation of blood coagulation
Parent terms: is a regulation of blood coagulation; is a negative regulation of coagulation; is a negative regulation of wound healing; is a negative regulation of hemostasis
Regulates: negatively regulates blood coagulation
Child terms with annotated genes: negative regulation of platelet activation (16); fibrinolysis (10); positive regulation of fibrinolysis (4)
Aspect: biological process
Evidence codes: IBA biological aspect of ancestor; IDA direct assay; IEA electronic annotation; IMP mutant phenotype; ISO sequence orthology; TAS traceable author statement

Genes annotated directly (13):
- Angpt1 (angiopoietin 1): acts upstream of or within, ISO
- Angpt2 (angiopoietin 2): acts upstream of or within, ISO
- Anxa5 (annexin A5): involved in, ISO
- F2 (coagulation factor II): acts upstream of or within, ISO | involved in, IEA; ISO
- Kng1 (kininogen 1): involved in, IBA; ISO
- Kng2 (kininogen 2): involved in, ISO
- Proc (protein C): acts upstream of or within, IDA PMID:9616155; IMP PMID:9788960 | involved in, ISO; IEA
- Psg23 (pregnancy-specific beta-1-glycoprotein 23): acts upstream of or within, IDA PMID:23469002
- Serpine1 (serine (or cysteine) peptidase inhibitor, clade E, member 1): involved in, IBA; ISO
- Serpine2 (serine (or cysteine) peptidase inhibitor, clade E, member 2): involved in, ISO; IEA
- Thbd (thrombomodulin): acts upstream of or within, ISO | involved in, IEA; ISO
- Tpsab1 (tryptase alpha/beta 1): acts upstream of or within, TAS PMID:9395536
- Tspan8 (tetraspanin 8): involved in, ISO; IEA

Genes annotated directly: involved in, IEA; ISO (5):
Adtrp, Apoe, Apoh, Tfpi, Vtn

Further genes annotated to more specific terms (26):
Plau, Tmprss6, Tmx1, Prkcd, C1qtnf1, Cpb2, Klkb1, Pdgfa, Pdgfra, Sh2b3, Ceacam1, F11, Adamts18, Alox12, Pdgfb, Gp5, F12, Prkg1, Fgb, Plg, Ubash3b, Anxa2, Gp1ba, Cd9, Fgg,
Fga
